# ZNF443 (zinc finger protein 443)

Organism: Homo sapiens
Source: ChEA3 tissue library, circulatory
Content: genes co-expressed with the factor in samples of this tissue

Co-expressed genes (300):
NUP133, NUP205, DHX9, ZNF823, ANAPC1, DHX15, MCMBP, KDM1A, ZW10, PPP4R1, HEATR1, POLR2B, ZNF730, TCP1, DNA2, PIK3R4, GPR151, SACS, DCLRE1A, FOCAD, KIT, KNTC1, NUP50, TOPBP1, ULK4P2,
CENPI, INTS8, AQR, XPO1, IMPG1, IPO11, H2BC12L, GLCE, APAF1, GNPAT, TMPO, CDCA7L, RASSF2, CHD8, RBM12, ZNF627, FIGNL1, SMARCAD1, CLTC, CAPNS2, LY75-CD302, XRN2, HNRNPC, XRCC5, NUDT21,
FAR2, ZDHHC13, PTK2, BTBD10, CDYL2, MCUB, RP11-575G13.2, FANCB, PHF6, NRAS, GEMIN5, FZD4, KCTD15, ZKSCAN5, CKAP5, BCAT1, DNAJC13, RANBP6, FIRRM, MECOM, HSPA8, PRKDC, EIF4A1, MSH6, AC092835.2,
ESYT1, H2BC27P, GDI2, GPR161, TRIP12, SPECC1L, METTL3, RPL7L1P12, CDC42, FLNB, COP1, CAPRIN1, DESI2, ZNF146, CERK, DNM1L, RP11-598P20.3, ZNF816, PLS3, PLLP, DERA, FNBP1L, TUBB1, GTF3C3, PLK4,
STX6, ZNF792, DUSP6, AGPAT5, JADE3, UIMC1, JOSD1, MSH2, DHX8, ZNF112, HACD3, NARS2, CCT3, ZNF77, SLC16A1, RP11-521A24.1, DHX40, ZNF845, RIMBP3C, ST8SIA2, UHRF2, INTS4, DYNC1H1, MAT2B, NCAPG,
NUP88, CCT8, NDC1, CAND1, SNRK, UTP20, ARHGEF28, SPATA31H1, MFAP3, FBXO38, CSE1L, ZNF184, SAAL1, SF3B3, AC073109.2, JAM3, PPP1CC, SETD3, PPP6R3, KRT18P31, RP11-511P7.4, ZNF658B, DARS2, ICE1, TRIM27,
LRPPRC, AKAP12, CLCN4, GIMAP6, COPB1, BUB1B, AC098826.5, ARHGAP19, THAP12, UBE3C, RAF1P1, NUP155, RP11-745A24.1, CEP55, WASHC4, CUL1, MTOR, PRORP, PWP1, CDCA2, NFU1P2, ZDHHC23, SCCPDH, NONO, CNTNAP3P2,
RP11-635N19.2, ZNF887P, LDHAL6B, PGBD1, EFL1, SNAP23, LMNB2, SRSF1, CDK17, KNL1, GRAMD1C, NTAN1, YARS2, NSD2, DOCK9, ALX1, CIP2A, PDCD2, RP11-170L3.4, ZSCAN9, SEPHS1, SLC35F2, UBA2, EML1, DIXDC1,
DDIAS, ADSL, CPSF3, HEATR5B, GNAI3, PRC1, HARS2, RPL7AP65, CTNNA1, LSG1, KRT8P39, DCBLD1, HASPIN, CTNNAL1, DIP2B, PARP1, BMS1, POGK, NCBP1, ZNF702P, SUV39H2, CHMP7, CDC27, PLEKHA8, RP11-405P11.1,
PTPRK, KRT8P29, SMS, NUP153, EXOC2, ASCC3, KIF15, DOCK1, RPEP1, UHRF1, CENPF, NUP54, LINC03124, AGPS, TPM3, PDCD11, MED23, ERCC6L, SINHCAF, POT1, KIF11, MTMR4, TTK, ADSS2, PCDHAC2,
GLO1, ZNF30, CCT6A, C1QBP, VOPP1, CHEK1, RAG2, WDR38, EPB41L3, ZGRF1, MSANTD3-TMEFF1, RP11-161H23.10, PRPSAP2, KIF20A, VCP, ATR, MAN2A1, ASPM, LARS1, GRB10, EPB41L5, F2RL1, IGF2BP3, RAN, DDX23,
NOX4, RP11-1415C14.3, LMNB1, UTRN, MMRN1, TOP2B, MACF1, PPA1, HECTD1, PKIG, SRPK1, ST6GALNAC3, IQCJ-SCHIP1, PDIK1L, PSMD1, HNRNPLL, VPS35, IDE, NCOA4, MAPK1, MCM4, ATXN7L3B, SEC22C, G3BP1, WDR75
